ammon gyrus development
Mus musculus, Gene Ontology annotations

The process whose specific outcome is the progression of the ammon gyrus over time, from its formation to the mature structure. The ammon gyrus, often subdivided into the CA1 and CA3 regions, is one of the two interlocking gyri of the hippocampus that is rich in large pyramidal neurons.

Identifier: GO:0021541
Parent terms: is a animal gross anatomical part developmental process; part of hippocampus development
Aspect: biological process
Evidence codes: IMP mutant phenotype

Genes annotated directly (1):
- Lrp8 (low density lipoprotein receptor-related protein 8, apolipoprotein e receptor): involved in, IMP PMID:18778775
